negative regulation of cell activation
Macaca mulatta, Gene Ontology annotations

Any process that stops, prevents, or reduces the frequency, rate or extent of cell activation.

Identifier: GO:0050866
Synonyms: down regulation of cell activation; down-regulation of cell activation; downregulation of cell activation
Parent terms: is a negative regulation of cellular process; is a regulation of cell activation; is a negative regulation of multicellular organismal process
Regulates: negatively regulates cell activation
Child terms with annotated genes: negative regulation of leukocyte activation (117); negative regulation of platelet activation (14); negative regulation of astrocyte activation (3)
Aspect: biological process
Evidence codes: IEA electronic annotation

Genes annotated directly (2):
- TREM2 (triggering receptor expressed on myeloid cells 2): involved in, IEA
- EMILIN1 (elastin microfibril interfacer 1): involved in, IEA

Further genes annotated to more specific terms (131):
CD33, PDCD1LG2, BANK1, BMP4, CLNK, TARM1, GLMN, VSIG4, CSK, LOC100427967, IL2, TNFRSF14, APOE, PDGFA, CD300LF, IL4I1, CRTAM, NR1D1, LILRB1, CBFB, PLA2G2F, FGR, CBL, ZC3H8, PDGFRA,
SH2B3, PDGFB, TMEM131L, RC3H1, GPER1, GLI3, FYN, DLG5, IFNL1, FGL1, FER, RUNX3, SYT11, CTLA4, LRFN5, PAG1, ATM, TAFA3, LAPTM5, CD84, PRKAR1A, TBX21, ILDR2, ALOX12, LAG3,
PARP3, TWSG1, MPIG6B, BTLA, CD300A, CD69, MAMU-E, CLEC12A, IHH, ANXA1, LGALS3, C1QTNF1, F7DYX8, A0A1D5QGH4, PTPN11, IL10, PDCD1, TIGIT, FAM76B, ARG2, HAVCR2, SAMSN1, TIPE2, LAX1, PIBF1,
CD200, SDC4, CTSG, CEBPB, CBLB, CD274, SOCS1, DAPL1, PTPN6, SMAD7, PRKG1, LDLR, HFE, ZC3H12A, CD9, SFRP1, CST7, PTPN22, GRN, FOXJ1, VTCN1, drb1, BPI, NR1H3, ARG1,
TYROBP, RC3H2, ZBTB7B, LOC106993942, SRC, PLA2G2A, VSIR, TMX1, SERPINE2, GPNMB, ASCL2, UFL1, FOXP3, IFNB1, FN1, TNFRSF13B, MDK, TNFRSF21, SOX11, PLA2G2D, TNFAIP3, ENPP3, PLA2G5, LOXL3, STAT5A,
A0A5F8AGB5, SOCS5, IRF1, PRNP, PRKCD, ADAMTS18
